CACUL1 (Homo sapiens): relations recorded in curated interaction databases

CACUL1 interacts with AMY1A (BioGRID) [PMID 33961781]; AMY1B (BioGRID) [PMID 33961781]; AMY1C (BioGRID) [PMID 33961781]; AR (BioGRID) [PMID 27085459]; CALML5 (BioGRID) [PMID 33961781]; CSNK1G3 (BioGRID) [PMID 33961781]; DSG3 (BioGRID) [PMID 33961781]; DSG4 (BioGRID) [PMID 33961781]; ESR1 (IntAct) [PMID 23178685]; H2BC17 (BioGRID) [PMID 33961781]; HBB (BioGRID) [PMID 33961781]; KBTBD4 (IntAct/BioGRID) [PMID 28514442, 33961781, 35379950]; KDM1A (IntAct) [PMID 23178685]; KLHL34 (BioGRID) [PMID 33961781]; KPNA6 (BioGRID) [PMID 35271311]; LRRC15 (BioGRID) [PMID 33961781]; MICAL1 (BioGRID) [PMID 33961781]; NUP50 (BioGRID) [PMID 34079125]; PML (BioGRID) [PMID 27889610, 34795231]; PSMA2 (BioGRID) [PMID 35271311]; RAP1A (BioGRID) [PMID 33961781]; SOCS2 (BioGRID) [PMID 28883622]; SPOP (BioGRID) [PMID 28805822]; UBE2I (BioGRID) [PMID 27889610]; VSIG8 (BioGRID) [PMID 33961781].